mandibuloacral dysplasia type B lipodystrophy
Rattus norvegicus, Alliance of Genome Resources disease annotations

A mandibuloacral dysplasia that has material basis in compound heterozygous mutation in the ZMPSTE24 gene on chromosome 1p34 and that is characterized by postnatal growth retardation, craniofacial anomalies such as mandibular hypoplasia, skeletal anomalies such as progressive osteolysis of the terminal phalanges and clavicles, and skin changes such as mottled hyperpigmentation and atrophy. The lipodystrophy is characterized by generalized loss of subcutaneous fat involving the face, trunk, and extremities.

Identifier: DOID:0081129
Synonyms: lipodystrophy type B associated with mandibuloacral dysplasia; MADB; Mandibuloacral Dysplasia with Type B Lipodystrophy
Parent terms: is a autosomal recessive disease; is a mandibuloacral dysplasia; is a lipodystrophy; is a Craniofacial Abnormalities
Evidence codes: IEA electronic annotation

Associated genes (1):
- Zmpste24 (zinc metallopeptidase STE24): implicated via orthology, IEA based on ZMPSTE24 (Hsa)
